Organism: Gallus gallus
Source: Gene Ontology annotations
Aspect: biological process
Evidence codes: IBA biological aspect of ancestor; IEA electronic annotation; ISS sequence or structural similarity

Genes annotated directly (5):
- FAR1 (fatty acyl-CoA reductase 1): involved in, IEA; ISS
- PEX7 (peroxisomal biogenesis factor 7): involved in, IEA
- SELENOI (selenoprotein I): involved in, IEA
- PEDS1 (plasmanylethanolamine desaturase 1): involved in, IBA
- GNPAT (glyceronephosphate O-acyltransferase): involved in, IEA; IBA

Further genes annotated to more specific terms (1):
PLA2G4A

GO term: ether lipid biosynthetic process
The chemical reactions and pathways resulting in the formation of ether lipids, lipids that contain (normally) one lipid alcohol in ether linkage to one of the carbon atoms (normally C-1) of glycerol.
Identifier: GO:0008611
Synonyms: ether lipid anabolism; ether lipid biosynthesis; ether lipid formation; ether lipid synthesis
Parent terms: is a lipid biosynthetic process; is a ether lipid metabolic process; is a glycerol ether biosynthetic process
Child terms with annotated genes: platelet activating factor biosynthetic process (1)
